# ATHB13 (AT1G69780) (part 2 of 5)

Organism: Arabidopsis thaliana
Source: AGRIS AtRegNet

DAP-seq targets, PMID 27203113, continued:
EMB2799, PAR2, AT1G07480, JMJ14, AT4G03740, AT5G48570, AT4G24805, AT1G76955, MIR169d, AT4G11290, FANCM, BGAL8, AT3G10035, HEN2, AAP5, AT5G42235, SOB3, AT4G39170, AT4G35160, LBD29, AT4G26820, AT5G41100, AT2G05645, CNBT1, AT5G44585,
GEM, AT1G13609, AT5G07570, AT1G75400, PPOX, AT4G01130, AT5G51780, FLA5, FRB1, emb1273, AT1G61880, AT3G17340, IQD12, AT5G20447, AT2G03500, AT2G26690, TPR7, sks18, AT5G10420, PAO5, AT2G15060, AT2G34835, GLIP3, AT5G65925, AT2G41380,
AT2G18580, AT5G25850, AT2G25150, AT2G46420, AT1G17147, AT1G25682, AT4G02620, AT2G31580, AT3G04140, bZIP75, RING, WRKY2, AT1G70380, ERF6, AT4G07800, AT2G03750, AT3G27140, AT2G05530, RAP2.6, SLOMO, DYT1, AT4G06644, AT4G16180, AFB3, GA1,
NHD1, AT5G39010, AT4G16810, AT5G46090, AT5G50420, AtMYB103, AT2G24880, AT4G19930, AT2G03540, AT5G63070, MRB1, AT4G32460, AT1G50040, AT3G29330, TIL2, AT2G41610, AT2G22510, AT5G23235, AT1G69250, CYCD3;1, AtHB23, AT1G46336, AT1G37120, ERD2B, EXL3,
PAL1, RALFL24, AT1G10410, SSP, AT4G38860, KNAT4, AKN2, AT5G44050, AT3G13660, AT2G01330, BOB1, AT1G09550, TCP2, AT1G14780, PPa4, ATGA2OX1, AT1G79510, AT2G10670, AT1G43310, CIPK7, AT2G05500, AT1G17360, AT5G18750, RUXF, AT4G03827,
STM, KNAT7, AT2G18910, AT3G26480, AT2G13542, COX6B, PK3, AT5G25800, AT5G42420, AT5G65240, sks4, CYP710A1, AT5G07152, AT1G33102, AT5G51630, ORG1, AT5G11325, AT1G69140, AT5G55110, AT2G15590, AT5G60680, DAD1, AT5G11550, MRPL11, OBF5,
AT3G29077, AT1G43940, AT5G65687, AT1G78560, LCR13, AT4G15670, AT2G47280, LSM8, AT4G30170, AT3G57420, FRS3, AT5G59990, AT1G63850, AT1G22930, CEP2, LSH10, AT4G14290, AT2G24360, AT3G13430, SCA3, AT5G24390, GH9B13, AT2G14793, ATS3, AT2G12461,
AT3G50620, AT3G02290, PTI1-4, AT4G04601, AT2G24860, AT5G35560, HIPP25, AT4G19670, VLN3, AT5G43540, GLK2, ABCG39, AT2G34150, ERF15, AT2G22790, AT1G65920, CINV1, NIA1, AT4G03945, AT2G01600, AT1G31940, AT2G03330, AT5G64270, AT3G43835, AT5G03990,
AT1G42650, AT4G12050, CA2, AT1G08870, AT5G65910, SK11, AT2G44500, AT5G11970, XIC, MYB4, AT2G41312, PLA2-ALPHA, AT4G23670, AT4G32378, HYH, AT5G55410, AT1G47485, AT3G44820, AT3G49645, CDS5, AT5G49110, AT4G09520, AT4G03635, AT2G23680, AT2G41745,
CRY1, AT5G55560, LUL3, TT10, AT3G49220, TAF12, AT2G18490, FaTA, AT1G42350, HCF243, AT5G11570, AOC3, AT2G05970, HIPP21, AT2G28920, AT3G51690, CYP79B3, NAC042, AT1G74330, AT5G59790, AT5G57710, AT5G19130, AT3G10185, RD19, CAF1a,
PCR1, AT4G30260, AT1G26350, MYB86, AT1G66210, AT5G38440, AT4G30540, AT3G15870, AT2G07300, RRP41L, AT3G04050, AT2G22930, AT2G28315, REV1, PG1, AT5G45510, GAUT11, AT2G28780, AT1G50330, UKL2, AT4G04590, BZIP60, IQD24, AT1G26620, AT5G02860,
AT4G12915, AT5G52890, CIA2, AT5G36297, AT1G06340, FRO5, AT4G30230, AT3G43128, WNK8, AT1G31274, LBD40, CLE2, AT3G43251, RBL7, DCL4, GTL1, ZAT7, KT1, AT5G44020, AT3G16180, AT4G18282, AT5G46160, AT3G52390, AT3G51090, GA20OX2,
CIPK23, SPL3, AT2G28401, AT5G02710, AT1G43835, UBP13, AT4G03376, GID1B, AT3G43330, AT5G23155, AT1G50970, VHA-A3, AT3G14670, AT2G30230, RL5, AT2G40120, AT3G31960, AT1G37045, AT2G06260, AT1G57860, AT4G39280, AT1G29020, AT3G53960, AT5G42440, ASML2,
AT3G51470, SNX1, HKL3, AT1G18610, AT4G08692, AT2G41475, NHO1, AT1G30320, PAP25, AGO3, AT1G80700, DIC2, AT4G16460, AT1G67310, AT5G27460, PIP1;4, ORP1C, PAA2, AT1G21630, SFP2, AT3G49350, AT1G31983, AT1G42530, AGL14, AT4G39820,
ENODL1, AT4G01350, WRKY43, scpl35, AT5G24370, AT2G06280, AT5G41290, AT5G08505, FPF1, AT5G33393, AT1G70518, AT1G62790, AT3G45935, AT3G42542, AT3G21781, MAP65-7, AT5G24316, CHAL, AT5G45780, MYB74, BBM, AT2G43800, AT3G30840, AT1G43766, DUR,
PRXR1, CLE41, IRX12, TCP4, AT2G01680, AT1G36110, YUC6, SPPL5, MAPKKK20, HCF152, BLH4, AT1G42703, AT3G11150, AT3G44980, AT2G04100, SCRL10, AT5G06610, AT1G18060, AT5G53610, OTS2, ACD6, AT5G42320, AT3G28010, NCRK, RKD3,
NAC099, AT3G03280, AT5G23665, AT2G43500, AT5G58820, AT1G05280, AT4G15080, LSH1, AT1G76980, BGLU45, AT2G07042, AT1G52200, AT1G30757, AT5G17250, AT1G22180, AT2G15320, AT3G04490, AT5G25210, PFN2, AT4G16500, PC1, AT1G43320, CW7, AGL67, AT3G43820,
AT4G22545, AT5G39110, FBR12, AT3G59940, AT2G17477, AT2G12670, HAT3, ATNTT2, AT1G59770, AT5G65860, AT5G51580, AT1G67350, ZPR3, BGLU25, AT3G13270, AT2G15830, AT1G70885, AT4G09875, AT3G27360, HDA6, PRE1, AT1G22320, AT5G01320, AT1G52420, AT2G23440,
AT4G29580, NPU, AT5G28235, AT5G08110, PDIL1-2, AT3G05155, MYB87, AT4G22040, AT2G25590, AT2G42050, AT1G07470, AUX1, AT2G04120, ENDO4, AT3G18950, LCR30, AT1G80200, PETC, WNK4, AT1G77750, AT4G28230, PSBR, AT1G36130, AT2G37830, AT2G34320,
AT3G03776, PTR2, AT1G12855, TAA1, AT3G04540, NAC070, AT1G78020, MIR166f, AT2G16840, NAC6, AT5G35425, SUMM2, AT5G57010, AT5G52270, ENODL4, AT1G20816, AT3G25680, AT2G02730, AT5G03795, XTH12, DES-1-LIKE, AT1G10810, AT2G31218, SDE3, AT1G52700,
AT2G38090, MIR157b, AT1G76405, IBR1, AGP25, AT1G52343, SMO1-1, HB-1, AT3G33595, AT1G52670, AT5G45170, AIM1, AT4G20830, LOS1, AT4G30090, AT1G12070, AT5G66950, GDAP1, AT1G35610, PLC1, AT3G33528, AT4G17080, PYL13, AT3G26750, AT5G50840,
MSH3, AT3G04990, AT2G02490, AT1G01500, AT2G42980, AT1G03390, AT3G13740, ECT11, NHX4, AT1G18270, emb2739, SPA4, AT3G04850, AT3G27321, ATMAP4K ALPHA1, CYP702A8, AT2G14520, AT3G27329, SUP, AT1G64180, DWF1, AT5G54620, CHX3, FLS3, AT1G62880,
UVH3, AT1G17500, AT5G48730, AT1G12423, ATM, UPS5, AT4G19970, CYP71B22, AT5G37200, AT1G71350, AT1G02810, AT5G35250, RABA6a, AT5G64690, AT1G03290, LYM3, AT1G62820, PDF2, AT3G05980, AT2G03960, AT5G53486, FRO3, CUC3, AT4G08878, OCT5,
AT5G52530, AT1G64840, OPT5, AT1G13635, CYP71B37, SPDS1, SK 11, AT5G37170, NF-YB8, AT2G30362, WRKY14, AT5G15070, AT3G32387, AT3G09800, AT5G56850, AT4G08455, XPO1B, AT3G57200, AT5G16740, AT2G22805, MAP70-2, AT2G27830, PAB8, AT5G17650, AT1G35250,
AT5G40900, AT5G52450, TCX2, AT5G20260, NCED3, AT2G16940, LAG13, AT3G22845, AT5G39670, OTP51, AT5G06278, AT2G05370, AT4G34588, BGLU21, AT4G37850, AT5G40620, AT1G64340, IAA1, AT1G35435, AT1G68490, BGAL12, AT1G63410, AT2G18140, AT4G29970, AT4G14780,
AT5G14720, RALF23, AT1G42600, UTR6, AT1G14630, AT5G19710, AT2G37050, MIPS1, AT1G15060, AT1G43845, AT4G36770, AT4G16070, AT4G36750, AT4G12060, AT5G55040, AT3G48640, AT3G16820, AT4G23500, AT2G44070, USPL1, AT1G51810, AT5G39490, AT3G10320, AT2G01540, AT4G34220,
AT1G12120, CRF3, IRX15, AT1G67510, AT5G38690, AT3G43657, AT1G26290, AT5G22555, CLE5, SNC1, AT2G03990, AT5G49640, AT2G19970, GLR2, AT1G03070, AT5G39330, AT3G30520, AGL61, CYP96A2, AT5G59480, RECQ4B, RHD1, EXPB1, AT3G29620, AT5G24320,
AT4G16870, AT1G76270, AT1G37000, AT1G21220, UBC26, AT1G49960, DUF 10, AT3G04732, AT5G32037, AT1G76240, CAT1, LBD20, HAM4, AT2G33360, PRR2, GLR2.9, AT1G78250, AT5G35810, GIL1, AT5G65550, AT5G26286, AT2G38695, AT5G46950, RPL, AT5G52740,
NGA1, sks14, RABG1, AT2G37600, AT5G41071, GCP4, MIR168a, ERD10, UGT74F2, EGL3, NAC014, AT3G01890, AT5G17570, AT3G27100, AT5G49465, AT5G05598, AT5G40945, AT4G20230, AT1G15120, G-TMT, AT1G14455, AT3G13130, PKL, AT1G24430, ABCC2,
DGS1, HKL1, AT4G25250, RLP38, ATATH8, FPA, ABCB19, MIR171b, AT1G33130, AT5G03370, AT1G53640, BGLU18, AT1G69590, AT2G35765, AT2G19380, MTO3, AT1G15400, DRNL, AT4G21437, AT3G04190, AT1G62480, AT2G34120, AT1G52460, AT4G34800, AT1G06930,
AT1G74510, G3Pp1, WAVE2, AT1G36280, AT5G26740, AT5G14580, OPT6, APRR8, AT5G17740, FHY1, AT1G33813, AT1G61620, RLT2, HB33, AT5G61997, AT1G66920, AT1G06620, DAR2, AT3G31460, AT3G62310, AT5G33100, AT3G29170, AT1G50160, RGD3, AT3G24100,
CDL1, AT5G01290, AT4G10300, AT5G60050, AT1G36395, CRK41, AT5G03010, PUB29, PERK1, AT3G48205, GATB, ZIP7, AT1G80130, AIG2, SP1L2, AT2G43140, AT3G27950, AT3G30281, AT1G23980, AT5G35736, TTN8, AT5G07670, CAM3, AT1G60110, MEE14,
AT5G11930, GSTU16, SESA1, EXPA4, IDL4, AT3G13435, NAC089, AT2G24693, AT1G08900, DRP5A, GRXS17, AT3G55680, LCR49, AT4G18650, CYP51G1, AT5G42950, AT3G17265, AT2G24205, CUL2, AT1G51350, ESC, AT3G05730, AT3G11690, MLO8, MIS12,
AT3G42320, AILP1, ATMDAR2, LOL1, AT5G26020, AT1G23230, ARF12, AT3G45530, ALA3, AT5G27345, AT5G04120, AT4G25770, AT3G54830, AT3G42590, AT5G13260, AT3G26880, AT2G01667, AT4G31650, AT5G39240, AT2G42140, THA1, AT1G80831, AT3G49230, AT4G08953, AT3G61240,
AT3G33575, AT1G27580, RXF12, AT2G07230, NEK2, ATL5, AT5G25240, AT1G51330, AT5G41614, SGT1B, AT5G25290, AT5G20736, AT1G33300, AT2G13363, AT4G28650, AT3G42924, AT1G31660, AT3G59830, AT1G32670, AT2G23700, AT5G63190, AT5G17140, AT3G48209, RD28, AT4G07825,
AT1G60420, AT3G24490, AT2G32240, AT2G03740, HVT1, AT1G23220, CCH, AT1G54905, AT3G30190, ECT1, AT5G53730, MCT2, AT1G34041, UMAMIT29, MYB22, AT3G44171, STOMAGEN, AT5G03435, AT3G13686, AT4G17370, AT5G45840, AT1G10490, AT4G31330, ARA12, AT4G14050,
AT2G44670, FSD2, UMAMIT41, PROT2, AT2G15440, TH9, CYP71B25, AT4G12500, AT5G07620, BRX, AT4G31620, AT4G03660, AT5G37310, AT1G80470, ASPG1, AT2G10740, AT4G10695, MLO6, AT4G08035, AT3G13760, AT3G29420, AT5G24318, AT3G16880, RFL1, AT5G07215,
GulLO2, AT1G09245, AT3G56140, AT2G35859, AT5G41390, AT4G08540, PTP1, PHOT1, AT5G38130, AT4G09731, AT3G28412, AT5G18490, FUS9, AT5G18470, ROT4, AT1G09190, UMAMIT17, SK16, AT1G09320, AT1G60320, ACR4, HB21, MIRO1, PHO1;H1, AT3G60690,
AT3G62735, AT5G12920, NTL8, AT5G02140, AT3G44140, AT2G37990, AT1G49210, NPR1, AT2G05230, AT1G58010, AT1G08165, AT3G03940, AT5G29629, AT3G26872, NPC1, PTL, AT4G25800, AT1G56490, EHD2, AT1G31530, DEAR2, AT2G34610, NAC100, UGT85A3, AT2G40435,
AT5G66816, AT1G42460, AT2G24696, AT5G54410, ABCG11, CRF11, AT5G37145, RWA1, AT3G42434, AT1G48640, AT3G60110, AT5G58830, AT5G53570, AT5G37070, AT3G23170, AT1G10150, IDH-III, RVE2, AT5G35480, GH9A1, JAL23, VPS24.2, AT2G41810, AT1G14710, AT5G02025,
AT1G06560, AT1G19170, AT4G19112, AT3G58035, WRI1, FCA, EMB3129, SPL4, AT1G23200, AT5G42860, AT5G46710, AT1G21070, MYB85, NRT2.5, AT5G55565, AT3G24093, ATL4, AT3G63210, BPG2, AT5G21950, ERD2, AT1G74830, SWEET11, AT1G56620, AT4G20200,
PUM12, SGR9, BRX-LIKE3, MAN2, AT1G56385, RAD23D, CYSB, AT3G10595, bZIP1, YSL2, AT5G06800, AT3G04390, CYP702A6, AT1G22420, AT1G49020, AT1G72416, CSTF77, PDLP1, AT5G28523, AT2G36130, AT4G10414, AT5G35860, PGSIP7, RUP2, VIM1,
AT1G52450, AT3G07870, AT4G09644, RIK, EMB1075, PIL2, AT1G62330, AT1G07560, AT1G09510, AT1G32730, ACD2, QRT3, AT3G28790, AT5G45660, CYP71A27, AT1G42490, AT2G03350, SCPL45, AT3G43950, AT3G09975, AT3G43930, AT2G39320, CPN20, AT3G06310, AT2G16340,
AT4G05160, RPK1, AT2G05750, AT2G10760, AT5G53410, AT1G16250, AT3G30418, AT4G25315, NTRA, AT1G66440, AT2G20465, AT1G02660, VPS28-2, AT1G19900, RTFL8, AT5G50290, PFK6, TAS1C, AT2G19840, AT3G62499, AT1G70200, GGP1, AT4G19410, AT1G73530, AT2G28960,
RWP1, AT5G58020, SAUR24, AT1G56423, MYB14, AT2G03930, AT1G60060, AT2G25380, BCA4, PATL1, AT2G11630, ATG6, AT3G47040, QWRF2, AT5G02430, AT5G55650, AT4G13050, AT4G10730, AT4G06636, AT5G13100, AT1G21830, AT1G20320, RGTA2, AT3G21960, AT1G16020,
XTH17, HSL2, AT2G25450, AT1G26680, AT5G11090, AT3G43170, MIR2111a, AT2G03505, AGL79, AT5G64130, AT3G18050, AT1G48010, ACT7, TUF, AT5G62627, AT5G09240, AT1G70500, AT2G10537, RTFL3, AT3G25795, EPS1, AT3G07940, AT4G18930, PDIL5-3, AT1G08590,
AT2G25210, AT1G68810, LBD26, AT4G12360, PDIL1-6, AT1G63630, BZIP17, AT4G02930, AT4G25690, AT3G29690, AGL53, AT1G65750, AT3G09020, AT5G37790, AT5G24500, AT1G05330, AT5G39365, AT1G22060, AT4G00005, AT5G42504, AT4G30760, AT1G55100, AT3G52055, AT2G36170, DPMS2,
AT5G09620, DPA4, OCT3, AT1G53380, AT1G49330, AT3G12390, AT2G12462, AT3G19940, AT4G38730, AT3G49307, SPO11-2, AT2G36916, LCR21, ORS1, P40, AT5G48465, AT4G31875, AT3G53910, ABCG21, STL2P, AT4G30400, GL2, CLE19, AT4G22460, AT4G00200,
AT3G14855, AT1G52900, AT3G29260, AT5G27238, WIP3, AT1G13820, AT1G37113, AT2G23710, AT3G49190, UBC34, AT4G17470, SEN1, AT3G23255, AGG3, AT1G23100, AT1G47980, AT2G13145, AT2G34800, YSL8, GSTU26, WR3, AT5G55970, AT4G24950, AT1G58040, AT3G42910,
ATCAD4, AT2G14605, QS, AT2G03640, OFP16, AT5G53500, AT5G61340, AT1G26796, SADHU4-1, AT3G25600, AT5G47020, ACD11, RPN13, AT1G44890, LAC10, AT1G61685, AT1G25260, AT3G48860, AT4G39840, EXL4, SCRL21, AT3G18940, AT1G14470, AT5G59070, AT3G27640,
AT4G02860, AT2G21560, AT5G44390, AT5G57480, eIFiso4G2, AT2G05910, AT5G29015, AT1G06900, AT1G30350, XTH10, AT2G23870, AT4G29310, AT4G09540, AT2G22180, EDA32, AT4G27680, AT5G22608, AT4G06748, UMAMIT47, FU, AT3G42690, ATM2, AT4G04692, AT5G03668, AT1G15350,
EFE, AT1G51090, AT3G23060, AT5G38310, AT1G52942, EXT13, AT5G41401, AT5G65305, GSL03, AT2G22030, AT5G51610, AT1G16489, NHL3, CYCD4;1, BRD4, AT2G15510, AT4G19720, AT2G46735, AT3G44610, SCN1, AT3G59470, SOL1, NAC001, AT2G12730, NFD6,
AT5G22791, ANL2, AT4G16230, TKI1, AT5G02690, AT4G18820, HB22, AT5G46530, DUF7, LIG6, AT1G51402, LPPepsilon1, AT2G10480, NF-YC3, AT3G18410, AT2G14070, AT1G63640, AT3G13650, AT5G35940, AT4G27740, AT2G05760, AT2G24750, PSB27, AT1G08910, AT1G68568,
AT5G23840, AT3G08840, AT3G46410, AT4G15715, CYP71B11, IDD7, AT3G03930, AT3G18620, AT5G61670, AT2G10110, AGK2, AT2G43620, TET9, AT3G04525, AT2G32030, WRKY42, NCED9, AT2G44820, AT4G31790, AT2G04043, AT1G36150, AT4G19980, AT1G59960, GH9C2, NRP2,
NIT3, AT3G11773, TKL, ASP1, AT3G32389, SNL3, AT1G28120, AT1G14120, AT5G38920, AT3G14185, CTF2B, AT1G13608, AT2G06550, AT3G51210, AT4G28703, AT3G12965, AT5G41750, AT3G21338, SZF1, AT5G15190, CMPG2, AZI1, AT3G01130, AT3G57400, AT4G00315,
AT5G01881, PHYB, AT5G40470, AT4G22513, AT2G25520, AT1G72500, AT3G18840, AT1G56020, GGT1, HEMA3, AGD9, AT4G34035, AT2G03790, AT5G46115, AT5G44170, AT2G21300, AT5G46100, AT5G59450, AT1G09580, AT5G41350, AT1G74680, BLOS1, CYP78A6, AT1G09370, AT4G10500,
AT5G28524, AT3G32917, AT2G35590, ATG12A, AT4G12950, AT3G44091, AT1G45403, AT2G04280, PSBW, CAM8, AT2G16200, bHLH115, AT1G53060, HDA7, AT3G11673, PMSR2, AT3G44970, ICL, AT1G64870, AT4G04940, AT3G15610, AT3G27883, AT1G53930, AT3G28480, AT1G65481,
SCPL51, AT5G37960, AT5G14390, AT5G49334, EMB3006, GRI, AT1G50450, scpl36, AT3G18500, AT1G17310, CTC1, AT4G11000, NRPE3B, ABF1, UMAMIT36, MSRB9, AT4G19740, SEF, AT3G06660, AT2G10232, AT3G44805, AT1G20823, AT1G79300, STP14, AT5G35540,
AT5G28600, CLE6, AT1G07650, AT2G31800, MPI7, AT4G28330, AT3G49960, UGT73B3, AT2G36680, AT5G50345, AT1G30845, AT4G29930, AT1G11700, BPEp, AT1G76480, ROC7, AT1G75710, AT1G06440, AT5G43620, ERD9, RALFL9, AT2G42060, AT2G19803, AT3G18260, HY2,
AT1G19230, BRI1, RAP2.10, AT5G03310, AT5G62370, AT1G54750, AT2G36600, AT5G17820, GAUT14, GSTU27, HXK3, AT2G17580, ATM1, AT4G00356, AT3G58030, AT2G40200, BBX29, AT1G67270, AT1G05650, AT2G03980, AT1G14890, ROT3, KAK, AT5G53010, AT5G02930,
AT1G51400, AT1G60590, AT3G07670, CHIA, AT4G09625, AT1G15010, AT5G50335, LCR40, AT1G20270, FAS1, AT2G02498, IWS1, AT1G68180, GH9A4, AO, AT5G49600, AT1G75580, AT2G11400, RPT2, AT1G14686, AT5G56975, AT1G61850, AT4G13263, AT4G06676, AT1G23970,
BLH5, AT2G21340, AT1G66710, SUT2, HDG11, XSP1, AT5G13181, AT3G22220, AT5G19257, AT2G19400, AT5G18403, AT2G22905, AT1G51990, AT5G24680, MEE3, ASY1, AT1G67720, AT3G29720, ATPMEPCRC, AT2G27500, AT5G19015, AT2G43460, AT1G54050, AT5G45113, TT1,
AT1G36050, ATH9, AT1G30280, PYL3, AT1G06990, LBD14, RHC2A, AT5G58300, ST4C, AT1G23330, HAC2, AT5G50410, LRR XI-23, GS2, AT4G33060, AT1G56145, BCS1, AT3G29515, AT4G08280, AT1G31520, AT3G11100, GlcNAc1pUT1, UGD3, AT3G62550, MIR776,
AT5G04480, MYB30, AT3G55520, KAT1, RAD4, TS1, DIC3, AT3G45070, AT4G26810, BCA6, MIR157a, AT1G77610, AT2G33680, AT5G52055, AT2G24950, AT1G28080, AT1G14590, HB51, LAF1, AT4G27900, PIP1A, AT1G64620, AT5G01260, AT2G11170, ZIP11,
AT1G51870, AT5G28280, AT1G28390, AT2G22122, AIF1, CSLA02, IQD31, AT4G13110, AT3G43540, AT1G24610, CYP716A2, AT1G30200, XI-I, AT5G37870, MYB59, MPK19, BEN1, CID10, TSM1, AT5G51260, OFP6, AT4G12100, MIR164a, AT1G72800, MAPKKK17,
TIM17-1, AT5G57330, AT1G25550, AT2G07310, AT5G66658, AT1G50070, AT3G50022, AT1G33740, AT5G60310, WRKY74, AGL55, AT4G23530, AT3G49000, PLC2, AT3G25210, AT1G34010, AT1G21320, HYR1, AT5G35337, PSBY, AT1G53366, AT1G42710, IDD12, AT3G54080, AT3G02960,
AT1G15940, AT4G17940, AT5G57035, AT1G29195, AT4G12580, AT3G14025, SEC1B, MLP165, MORF4, AT4G10200, AT5G10590, AT1G72160, EDA11, CYP714A1, AT3G58960, WEB1, MYB92, AT3G45630, LCR25, AT1G09650, AT4G08645, AT4G16380, AT5G07490, AT1G21738, AT1G72790,
TRM11, AT3G48131, AT5G37476, AT5G20550, SMAP1, JAR1, MYB118, AT5G55896, ENODL21, ELF4-L2, MIR865, AT3G27390, AT3G33055, BIL4, HFR1, VSR2, AT4G08275, CYP71A12, AT4G13190, AT3G16900, AT1G10740, AT2G40130, APK, TET8, AT3G19320,
AT2G36040, IAA14, NP2, ArRABA1h, AT1G54020, AT4G16750, AT4G30150, AT3G27825, FD3, AT3G25880, BNQ2, AT5G16520, TEM1, AT2G24340, HDG3, AT1G06060, AT1G67050, AT3G17130, IMPA-4, AT4G03290, CYP708A3, TCP11, AT3G51990, AT5G28515, AT5G37473,
THO5, FIP2, AT5G51055, AT4G01580, TIP1, AT5G18140, AT1G50950, AT1G47435, AT2G06912, AT1G30440, AT5G05840, AT1G05140, PDF1.4, PAP15, AT1G66300, HB53, AT5G58495, AT5G42591, CYP71B28, AT3G48550, AT1G34380, MLP328, AT3G28923, RR19, OPT9,
AT2G25270, AT4G12540, AIL5, CSY1, AT3G25640, AT5G15120, AT3G55590, AT5G54130, AT1G17680, AT1G62520, AT3G59415, PYL1, POK2, AT3G59540, AOX1A, MKP1, AT2G28625, AT5G41780, AT5G46980, AT2G12945, AT4G33820, AT1G65385, GEX1, AT5G20165, AT5G14510,
AT1G65080, AT3G22520, CAT7, AT1G42480, CIPK8, AT1G05660, AT3G27520, AT4G06597, AT4G39600, AT5G62730, AT1G74800, AT2G33160, AT4G24780, AT1G76050, AT5G40600, AT1G40083, RHA2B, AT4G03732, AT3G02620, AT1G11925, DIN4, AT4G33740, AT5G48675, AT4G04880, AT5G48420,
AT1G48325, AT2G06430, CLL2, GH9B16, FLS4, AT5G40690, ATU2AF35A, KIN1, YLS7, SAHH2, RHA2A, AT2G07811, KAN3, LOX5, BZIP9, AT2G12475, AT5G47950, AT5G35420, AT1G45760, AT4G30662, AT5G57610, GGH3, AT1G18871, AT1G24650, NAC096,
AT3G28985, AT1G54770, AT5G01849, AT4G27595, BOP2, AT3G61820, AT3G28850, AT4G26120, AT1G31990, AT4G11790, AT4G06632, AT1G64385, AT3G50020, AT3G26550, AT1G69520, MIR166d, PSK4, AT3G55240, AT4G04255, ATL15, AT5G12060, SUC9, AT3G11280, AT2G05830, AT5G32522,
AT4G00905, AT4G00290, NIT1, LSU3, AT5G62623, EIF2, AT2G05190, IAA15, AT2G27930, AT4G26450, AT5G38195, PSKR2, PAL3, AT3G44935, ADT4, AT2G06940, MYB70, AT2G28080, AT1G30475, AT4G30030, GT2, VHA-A1, AT3G22961, BPC3, AT4G13575,
RPP4, AT4G16447, LOG1, CSLA03, AT1G11120, AT5G54240, AT3G17160, AT2G14710, AT2G13335, AT1G58265, AT2G28390, AT3G61950, AT3G43442, AT3G53830, AT1G28180, AT1G30140, AT1G62070, AT1G09050, AT3G09950, AT1G60890, AT5G25000, AT2G28671, AT4G35410, PEPKR1, AT2G02330,
AT1G45040, AT3G23880, ZFP7, AT3G28855, SUMO3, AT3G05540, AT2G04047, GGH2, AT1G61667, AT1G69580, AT1G43660, AT1G68660, CYCD6;1, AT5G24220, AT4G21140, ALMT1, GRL, AT1G35330, AT4G31805, ARF9, AT1G57590, AT4G36850, AT3G29340, ECT9, RHD6,
AT1G76954, AT3G54040, DGK6, AT1G71691, AT4G10600, AT5G46490, TTG2, EMB140, AT3G63233, MYB77, ORA59, AT1G29640, AT5G48657, AT1G37020, FLA1, HIR1, TSD2, AT1G43300, XYL1, HB32, AT1G17090, AT5G24740, AT4G06701, CRCK1, AT2G05640,
AT3G30211, AT2G23690, AT2G45403, PBB1, AT1G06540, SCPL19, BCA3, EMB1025, AT3G46186, AT5G66310, AT2G06400, CYP98A3, AT4G29440, AT3G56480, AT5G50860, ORP2A, AT4G26190, AT2G22750, MLO3, AT1G56480, AT3G43490, AT3G50280, EXO70H5, AT4G34380, PGAZAT,
AT3G11320, AT3G12830, AT2G17760, AT1G09794, CLPR4, AT3G30370, AT4G05497, AT3G21540, AT3G51230, At1g78690p, AT1G46552, SULTR1;1, ICME-LIKE2, AT2G47530, AT3G01190, SYP32, AT5G28610, AT3G56210, CCR3, AT2G14060, PANK2, AT5G47050, SYP125, AT1G70740, AT1G43630,
AT1G47860, AT2G37580, CAF1b, AT4G10603, DOF6, ABCG34, TTL3, AT4G30072, AT5G58400, AT4G39860, AT4G04495, AT5G09780, AT3G44080, CYP71B19, AGL38, PSF1, AT3G05610, ROPGEF10, AT2G19250, MIOX2, AT5G38340, EIF3B-2, AT1G67645, GDI1, AT5G37540,
HSFA1D, AT2G31432, HL, FKBP13, AT2G01820, AT1G57700, AT4G08250, AT5G53380, MTN1, LCR16, AT1G04650, AT3G06160, AOX1D, AT3G01730, AT5G03345, AT4G04760, ENT7, AT2G06045, AT1G20920, AT5G55270, BRXL1, FRU, AT5G18661, AT4G32090, SMB,
AT2G17930, MRH6, AT3G29375, AT2G15750, AT2G19010, AMY1, ABCC8, AT2G02700, AT3G61898, AT2G04305, RR22, BNQ3, AT3G23870, BBX15, AT2G31690, NDR1, BAM1, NLA, AT4G10330, AT2G30050, AT1G75620, AT1G01170, AT1G60010, AT3G31312, TPS13,
AT5G13590, SAUR36, AT3G50350, AT4G29100, AT4G04404, AT5G49990, CRK37, AT3G28915, AT2G34655, AT2G29250, AT1G19420, AT1G28930, AT1G32680, HEXO3, AT4G13600, AT5G02360, AT1G36927, AT1G63295, SQE3, AT3G56820, AT4G00600, MT3, AT3G13225, AT1G63520, AT1G04490,
SNRK2.10, AT5G27980, RKD4, AT3G45820, CUL4, AT4G26483, AT2G22420, AT5G39970, BGAL3, CYP86A7, AT4G01985, AT3G52561, AT5G23390, AT3G57940, ABCC1, AT2G47895, LCR19, RGTB1, AT2G28220, AT4G14743, ABF4, AT1G12330, AtSec20, AT5G28495, AT4G08025,
IPT1, HMA5, LON3, AT1G10180, CAM4, AT1G18090, AT4G32105, sks7, IAA18, AT1G77540, AT1G22680, AT3G05685, SOBIR1, AT5G47070, XTH8, AT5G10750, AT1G31380, UBP15, AT1G16750, GIF3, AT5G01740, AT4G20820, AT3G26511, CES, JAG,
AT5G22390, AT3G20010, AT4G17260, AT1G59950, PAE2, AT5G47310, AT3G14500, AT1G44830, AT5G60380, GSA1, AT2G04210, HDA15, AT2G43260, AT2G21760, CYP71B26, AT1G47390, AT1G48280, AT1G35660, scpl44, PP2-A8, AT5G27310, AT3G47170, AT3G17580, AT2G14661, AT3G30560,
TAC1, MPK9, AT1G11240, AT1G13160, AT4G00165, TBL26, AT3G28610, AT4G13245, AT1G48340, AT5G27705, AT5G07420, AT5G03920, AT4G11810, AT1G51970, AT4G16444, 5PTASE11, AT1G71020, AT3G20350, AT5G61490, AT3G50730, AT1G04390, AT1G20720, AT4G15056, AT2G29000, AT2G43375,
MIR822, AT1G50880, ASG3, AT5G19070, AT4G28920, AT3G46380, PK1B, AT5G15000, AT3G53190, MYB113, AL1, AT1G53039, VLN4, AGP9, AT5G44970, AT3G23605, AT3G54120, AT1G66100, AT1G10260, EXO70H1, AGP18, AT1G35186, PRP3, AT2G21180, AT3G26530,
AT1G50050, PPC3, AT1G12010, AT2G10608, CYP94D1, AT5G34858, AT1G47920, AT2G21010, AT5G01090, AT2G16250, AT5G41640, UCP5, CVP2, MAP70-5, AT2G39400, SON1, AT5G53480, SIP4, AT3G18770, AT1G61230, AT5G52130, GOS12, AT2G40270, BLH2, YUC10,
PMAT2, AT1G26240, AT1G78170, AT3G42460, TT8, AUG6, TAS3, AT2G24890, UMAMIT34, LEP, AT2G28680, AT3G08960, AT5G18590, TAT3, MGP, UMAMIT11, AT5G28040, AT5G24170, CYCA3;4, UGP1, AT1G56640, AT1G03720, AT1G07500, AT1G27050, SULTR3;4,
KCO6, CRY2, NUDT17, RABH1c, TPX1, AT3G32150, INT2, AT5G43420, ZW18, iqd32, AT5G10370, AT2G18600, AT2G17600, CYP71B18, EMB3136, AT4G11300, AT3G24460, AT4G34810, TPS04, FTSH11, NAC103, AT1G10640, CCD8, PGL1, AT1G20691,
AT4G02110, WRKY24, AT1G59660, AT5G48175, ATG8D, AT3G09320, AT5G35460, AT2G07486, AT1G53370, AT2G17556, AT2G06240, AT5G41670, AT1G49500, AT5G45095, FDH, NMD3, TPK4, AT1G44810, AGP20, AT5G23900, AT1G55430, AT1G10747, AT5G46150, AT1G15470, AT3G53611,
AT1G35450, AT1G72210, AT5G28870, AT4G18860, AT5G33415, AT1G75900, AT1G32760, AT2G01250, AT5G20858, AT3G54070, AT2G37650, UGT84A4, AT1G11380, AT1G32530, FLA7, TIFY8, AT2G03660, AT3G45252, AT3G46860, AT3G61930, AT1G10750, AT1G48890, PLP9, AT2G01690, SMG7,
AT5G51740, PRS, PLC9, AT3G57030, AT3G25280, TBL33, GH9B12, ACS9, AT2G25409, AT3G58090, AT4G05470, AT3G13140, AT1G51240, AT5G44860, AT3G29185, MOS11, AT5G35798, AT4G07812, AT2G01840, AT1G73390, AT1G75460, PP2-A13, AT1G31250, GA3OX3, AT3G53680,
AT5G28644, AFH1, ATCSA-1, SOT17, AT3G28140, NADP-ME2, AT5G02615, AT3G43110, AT4G09100, AT5G55350, AT4G38052, AT5G54360, AT3G55580, AT4G15765, AT3G49305, AT5G04500, AT3G45180, AT5G46080, AT3G46911, AT2G46630, LOG4, RSH4, AT3G11390, AT4G07770, AT5G26630,
LBD1, AT2G30115, scpl2, AT1G01310, AT4G07339, AT3G60790, MYB15, AT3G08530, AT2G29920, AT3G03580, AT1G76820, AT5G47920, GTE2, AT2G16540, AT2G35155, AT1G68630, AT5G43066, AT2G12330, AT5G53220, AT1G71695, WIP4, BGLU12, CHX21, AT1G43720, GRP23,
AT5G17200, AT4G16165, AT2G45090, AT2G34000, ADAP, FUT9, MT2B, RSZ22a, AT3G04980, LUP2, AT1G22570, PRA1.B2, TT16, AT2G42030, AT3G04721, AT4G35850, AT3G30716, AT1G77330, WRKY11, AT5G46780, AT5G04386, AT2G12935, AT5G35570, KAC2, ACR11,
MES16, AT1G52190, PEL3, MYC2, NAC050, PDE318, AT4G30970, AT5G35180, CYP81D7, FAR4, PP2-B12, AT1G31780, RTNLB13, RLP51, AT4G14358, AT5G43000, NAS3, AT5G51680, AT5G50011, AT1G65050, AFO, AT1G31166, AT5G22160, AT1G28280, AT5G03610,
AT1G13630, CML38, AT1G30310, AT3G22350, AT4G22580, AT1G34500, AT4G17020, AT3G10100, MIR403, AT5G54530, AT2G11600, AT5G25940, GH9C3, AT3G27900, AT5G62280, AT5G52605, AT5G46580, AT5G28463, AT2G15020, AT1G30016, AT4G12410, AT2G12640, RALFL5, AT3G48460, SGT1A,
AT1G64561, SKOR, AT1G17345, AT5G05450, PRK3, AT5G02830, AT5G09960, AT4G36180, WRKY72, AT2G36440, AT2G17670, AT1G72220, AT1G22067, AT4G08200, AT1G35360, AT4G31140, AT3G11230, AT1G62840, AT4G21366, AT5G04347, AT3G18952, AT3G27700, AT1G53460, AT5G54520, BAP1,
AT5G24010, AT4G17860, IQD19, BRG3, HVA22J, RAD51B, AT1G18290, VAG2, AT3G11560, AT4G27270, AT2G14247, HSP17.4, BGLU33, KLCR2, CIPK17, VIM2, AT3G32052, AT2G24760, AT5G05090, AGO2, MED21, TRM34, AT3G61160, IQD27, SEC15B,
AT2G12660, WRKY58, AT5G42010, AT5G22210, AT3G33537, AT5G23212, EDA40, SQE2, AT4G10110, AT5G60520, AT5G06730, AT5G63550, AT1G27420, AT5G64030, AT2G34670, AT1G33135, AT2G28040, AT2G13910, EIF4G, AT5G27820, ELF8, EMB1873, BPC1, bHLH34, AT1G11125,
AT3G29105, GRP19, AT1G49060, AT1G55460, ABF3, AT5G67610, G18E, AT1G70790, AT2G27140, IAA12, CYP71A16, AT2G35250, AT2G46662, AT1G50930, AT2G02780, PRP40A, AT1G72420, AT5G46120, SWEET12, TRM22, AT1G30240, AT1G05730, AT2G20060, AT5G41720, AT1G33780,
AT5G28897, AT4G17975, AT5G11660, AT4G38810, AT1G36560, MYB305, CYP81D4, AT2G12100, TGA3, LBD42, AT4G00990, BBX31, WIP5, AT3G06990, AT2G23450, AT1G62660, AT2G14390, AT2G40260, AT1G75860, AT1G31072, EXO70A3, PSK2, CYCA2;1, AT1G20135, AT2G43660,
AT1G68350, AT5G46840, AT1G66820, SCRL7, AT2G17460, AT4G08450, FKBP15-1, AT1G41870, GR-RBP2, AT1G32225, CSN5A, ADS4, CAM5, AT2G46550, AT5G38080, GH9B8, RS2Z32, AT2G30540, AT3G02280, AT2G27270, AT1G43690, AT5G25170, AT4G08347, AT1G09483, OFP7,
AT2G45820, UMAMIT27, AK3, AT2G03560, GATL3, AT1G76230, UPL1, AT2G13706, AT5G25990, AT2G36560, AT1G19450, HPT1, AT1G14560, URO, AIL6, GDU4, AT5G43403, CYP706A4, AT4G10870, AT1G74458, AT5G20181, GYRB2, STK, AT2G37700, WPP1
